Organism: Homo sapiens
Source: Enrichr library ProteomicsDB 2020
Set type: proteins with high abundance in a cell line or tissue by mass spectrometry
Resource: https://www.proteomicsdb.org/

Genes (502):
PLBD1, GNG11, PDGFA, MTM1, NGLY1, TSTD1, PHKA2, RHOA, SOD1, BST1, PHF12, RGS10, LTF, RPL34, PPM1A, FN3K, TMEM109, SLC35A3, CD247, LARP6, SKAP2, LAMTOR2, AXIN1, PIK3CB, MOB2,
SRGN, FERMT3, LCP2, EPC1, LRTM3, CST7, FGD4, FKBP2, MTMR9, ELANE, SNCA, DAP, ZBTB2, GIMAP7, FN3KRP, SNX14, TTC7B, S100A8, DAB2, NDUFV3, NCK2, CUTC, AHCYL2, LATS1, SUN2,
GTPBP6, ALOX12, ARL8A, STXBP2, TTR, BAD, CCL5, CD27, CEACAM8, EVI5L, FAM107B, TIMP1, VAMP7, SGSH, COX6B1, RNH1, ARAP1, TYROBP, SERPINA3, PDRG1, PROS1, GNLY, CAPZB, SELENOF, RETN,
WAS, ILK, NIPSNAP3A, GUSB, SERPINB8, PF4, TPCN1, PDGFD, VAMP2, ATP5F1D, FHL1, ADD1, MSRA, CAMP, FCER1G, AKR7A2, SEPTIN7, NDUFS5, ENDOD1, THBS1, TBC1D10B, GNAQ, AFAP1, GNAZ, KDM6A,
RENBP, CSPP1, GP1BB, SREBF2, ARG1, ITPKB, NDEL1, GMFG, PHF1, BCOR, IQGAP2, HBB, H3-3B, GPX1, MAPKAPK3, TUBB1, PKHD1L1, CORO1A, PIP4K2A, FGG, STX17, PRKCB, CDA, NHLRC2, C19orf25,
GLUD1, FGFR1OP2, AP1S2, CNST, MAPKAPK2, CD7, MYH9, PSMB10, MGAT1, SNX6, TK2, ARRB1, RAP1A, RIT1, MYL9, IL16, NFATC2, GIMAP5, DAAM1, GP1BA, PNP, ITGB3, LMTK2, NDUFB1, MTHFR,
ARHGAP4, FGD3, LHPP, PDIA5, SIGIRR, CFH, TNS1, LASP1, DOK2, PYCARD, F13A1, SELL, PDGFC, ITGB8, SPTBN4, CRYZL1, CD226, LYN, LTBP1, PPP2CA, MAPRE2, NRGN, BARD1, MANF, YWHAH,
TBC1D10C, FLII, H2AX, MYLK, BCAP31, SCARF1, FAAP100, PCSK6, MSN, FGB, TNRC6C, CCNYL1, TIPE2, RAP1B, LYZ, ADCY6, SERPINB1, TGFB1, H1-4, SH3BGRL2, TES, ARHGAP18, SKAP1, MTSS1, SIK2,
TNFSF13, GLIPR2, NAAA, MMRN1, CD40LG, ARL6IP5, ARPC1B, CST3, SBF1, AIG1, SELP, PLAT, RSU1, SLK, RNASEL, UNC13D, ARHGAP25, EIF4E3, GTPBP2, CTSA, GRAP2, GLOD4, MAP3K5, COX7B, RARRES2,
GZMH, MFF, TNRC18, MANSC1, VTI1B, H1-3, TF, NMNAT1, TBXAS1, RGL2, LIMS1, CLCN3, NEXN, STOM, RAB29, EML3, SERPINA1, TMEM222, DECR1, NCKIPSD, SENP6, NDUFB9, PACSIN2, SAMHD1, USH1C,
PRF1, SYTL1, PTPN7, GPAT3, CD2, PSMD14, CMAS, CD84, DGKA, RP2, PHYKPL, RGS18, UBE2F, PSTPIP1, COX7A2, RIN3, STX11, MOB3C, PSMF1, ISCU, GBP1, HABP2, PRKACB, SLC4A1, KALRN,
DCUN1D1, TPM3, ITPR1, APOA1, PLEK, PGM2, LYST, RHOH, EPDR1, TLN1, TXNIP, GIMAP1, GZMA, DCTN3, RCSD1, PPP1R14A, PLG, MTMR12, AIF1, ADAT1, PSTPIP2, PTP4A2, HMGN4, FTL, PSMD9,
PECAM1, TOR1A, USP40, PITPNC1, PRKAR2B, CBFA2T2, GZMK, REST, CYTH1, TTC21B, TC2N, SLC9A9, CD36, WDSUB1, LY6G6F, DPP4, NHERF1, SULT1A1, REXO2, HP, DNM1, CMTM5, ING5, TYMP, TREML1,
PHF21A, ACAP2, PHACTR2, NT5C, GIMAP8, AGFG1, CAMK1D, PIK3CG, ABHD14B, LZIC, CA1, CD14, SELENOP, SEPTIN6, PTPN18, GSR, DNM3, FURIN, SEPTIN5, TMCC2, KSR1, SH3GLB2, PCYOX1L, LGALSL, RGS19,
LOXL3, PTPRC, VCL, DGKZ, COTL1, HK1, ZBTB7A, ARHGEF18, WDR44, KIAA0513, LHFPL2, RHOF, PPBP, PADI2, ASAP2, NAA16, CCDC91, CLU, RDH13, PARVB, PCDHB16, LMNB2, PLCB2, LRRC57, POTEJ,
LRRC8C, GIMAP4, RTN2, TRERF1, GLTP, UBASH3B, CORO1C, CASP1, C19orf33, CRTC1, PF4V1, CAP1, INIP, PTPRE, F2RL3, SYTL4, SNX30, CASS4, ARHGDIB, CPPED1, CALCOCO1, GMPR2, ANXA6, LIMD2, AUH,
WDR1, MIB1, PRKCQ, CTSW, ARHGAP39, HRG, TPM4, RASGRP2, PRAF2, EVI5, GZMM, GTF2IRD1, COX7A2L, BIN2, CALD1, DUSP3, MASP2, RDH11, SGTB, ARRDC1, CD46, GAS2L1, EHD3, PLEKHO2, TMPPE,
RERE, AGO3, PRKG1, PDLIM7, SPARC, ALB, CASZ1, CYBA, ANO6, MAN2A2, OGFOD2, FBXO11, METTL18, CAMK1, SELENOH, FRMD4B, POLI, PDHA1, CYTH2, SYK, STK38, ACTR3, TTC39B, NEK7, SNX27,
ATP2C1, S100A9, UBA7, AHDC1, FGA, NAPRT, ST3GAL6, FCN1, ALOX5, TBX3, STARD13, DPYD, ATL1, AMDHD2, FES, DPYSL5, MYCT1, PRAM1, ATP8A1, RAP1GAP2, CARD16, MNDA, SIRPA, SPRYD3, BIN1,
CD9, TMOD3, S100A12, TPM1, ITGA2B, PTGS1, JAK1, SRC, RASA3, VPS52, VASP, HBD, RAP2B, PITPNM2, GRB2, HBA2, PLXNA2, TWSG1, MECP2, UCK1, ACTR2, PDK1, TUBA8, TLN2, GP9,
CD4, F5

Set: Hematopoietic PBMC BTO:0001008 81719202114 replicate02-1
